Relations of Homo sapiens SNORD17 in curated interaction databases, through Pathway Commons

SNORD17 interacts with RNA18S5 (IntAct) [PMID 27184079]; RNA28S5 (IntAct) [PMID 27184079]; SIRT7 (BioGRID) [PMID 26867678]; TRIM25 (BioGRID) [PMID 29117863].